Organism: Sus scrofa
Source: Gene Ontology annotations
Aspect: biological process
Evidence codes: IEA electronic annotation

Genes annotated directly (1):
- FPGT (fucose-1-phosphate guanylyltransferase): involved in, IEA

GO term: L-fucose metabolic process
The chemical reactions and pathways involving L-fucose, 6-deoxy-L-galactose, a sugar that occurs in fucans, a class of polysaccharides in seaweeds, especially Fucus species, and in the cell wall matrix of higher plants.
Identifier: GO:0042354
Synonyms: L-fucose metabolism
Parent terms: is a fucose metabolic process
